LINC02475
Homo sapiens, Enrichr library lncHUB lncRNA Co-Expression

Set type: genes whose expression correlates most with the named gene across public RNA-seq samples
Resource: https://amp.pharm.mssm.edu/lnchub/

Genes (100):
- GPX7 (glutathione peroxidase 7)
- LOXL1 (lysyl oxidase like 1)
- SGCE (sarcoglycan epsilon)
- IHO1 (interactor of HORMAD1 1)
- LGALS1 (galectin 1)
- OLFML3 (olfactomedin like 3)
- PLAGL1 (PLAG1 like zinc finger 1)
- CALU (calumenin)
- C4orf46 (chromosome 4 open reading frame 46)
- SNX21 (sorting nexin family member 21)
- CKAP4 (cytoskeleton associated protein 4)
- SEC13 (SEC13 homolog, nuclear pore and COPII component)
- TBX15 (T-box transcription factor 15)
- PAGE5 (PAGE family member 5)
- FAM133A (family with sequence similarity 133 member A)
- SEC24D (SEC24 homolog D, COPII component)
- SSX2 (SSX family member 2)
- MFAP4 (microfibril associated protein 4)
- TBL2 (transducin beta like 2)
- KAZALD1 (Kazal type serine peptidase inhibitor domain 1)
- C1orf52 (chromosome 1 open reading frame 52)
- CDKN2C (cyclin dependent kinase inhibitor 2C)
- KDELR2 (KDEL endoplasmic reticulum protein retention receptor 2)
- PCOLCE (procollagen C-endopeptidase enhancer)
- NCAPG (non-SMC condensin I complex subunit G)
- SCARA5 (scavenger receptor class A member 5)
- MAPK7 (mitogen-activated protein kinase 7)
- FBLN7 (fibulin 7)
- EMP3 (epithelial membrane protein 3 (MAM blood group))
- ISLR (immunoglobulin superfamily containing leucine rich repeat)
- EID3 (EP300 interacting inhibitor of differentiation 3)
- IGDCC4 (immunoglobulin superfamily DCC subclass member 4)
- SERPINH1 (serpin family H member 1)
- COL16A1 (collagen type XVI alpha 1 chain)
- EMILIN1 (elastin microfibril interfacer 1)
- C5orf34 (chromosome 5 open reading frame 34)
- SHOX2 (SHOX homeobox 2)
- P3H1 (prolyl 3-hydroxylase 1)
- SPDL1 (spindle apparatus coiled-coil protein 1)
- SSX1 (SSX family member 1)
- MAGED1 (MAGE family member D1)
- LAMA4 (laminin subunit alpha 4)
- MED8 (mediator complex subunit 8)
- PLOD1 (procollagen-lysine,2-oxoglutarate 5-dioxygenase 1)
- FKBP14 (FKBP prolyl isomerase 14)
- VKORC1 (vitamin K epoxide reductase complex subunit 1)
- COPZ2 (coat protein complex I subunit zeta 2)
- LRRC17 (leucine rich repeat containing 17)
- CENPL (centromere protein L)
- FAM114A1 (family with sequence similarity 114 member A1)
- PRRX1 (paired related homeobox 1)
- COL1A2 (collagen type I alpha 2 chain)
- ARF4 (ARF GTPase 4)
- COL6A2 (collagen type VI alpha 2 chain)
- MRC2 (mannose receptor C-type 2)
- OLFML2B (olfactomedin like 2B)
- P3H3 (prolyl 3-hydroxylase 3)
- MYBL1 (MYB proto-oncogene like 1)
- DEPDC1 (DEP domain containing 1)
- PCDHB7 (protocadherin beta 7)
- DPT (dermatopontin)
- FKBP10 (FKBP prolyl isomerase 10)
- OSTC (oligosaccharyltransferase complex non-catalytic subunit)
- COL6A1 (collagen type VI alpha 1 chain)
- C1QTNF2 (C1q and TNF related 2)
- GORAB (golgin, RAB6 interacting)
- GLIPR1L2 (GLIPR1 like 2)
- RCN3 (reticulocalbin 3)
- PHETA2 (PH domain containing endocytic trafficking adaptor 2)
- GPX8 (glutathione peroxidase 8 (putative))
- LPAR1 (lysophosphatidic acid receptor 1)
- FBXO43 (F-box protein 43)
- GOLGA3 (golgin A3)
- EBF3 (EBF transcription factor 3)
- CTDSP2 (CTD small phosphatase 2)
- LRP1 (LDL receptor related protein 1)
- BBS10 (Bardet-Biedl syndrome 10)
- RAB28 (RAB28, member RAS oncogene family)
- COL5A1 (collagen type V alpha 1 chain)
- SSX2B (SSX family member 2B)
- C11orf24 (chromosome 11 open reading frame 24)
- FBXL7 (F-box and leucine rich repeat protein 7)
- CNPY4 (canopy FGF signaling regulator 4)
- PRSS35 (serine protease 35)
- LCORL (ligand dependent nuclear receptor corepressor like)
- TMEM119 (transmembrane protein 119)
- POFUT2 (protein O-fucosyltransferase 2)
- RAB3IL1 (RAB3A interacting protein like 1)
- S1PR2 (sphingosine-1-phosphate receptor 2)
- EXTL2 (exostosin like glycosyltransferase 2)
- KDELR3 (KDEL endoplasmic reticulum protein retention receptor 3)
- CD248 (CD248 molecule)
- OPN1SW (opsin 1, short wave sensitive)
- CACNA1G (calcium voltage-gated channel subunit alpha1 G)
- DDR2 (discoidin domain receptor tyrosine kinase 2)
- TWIST1 (twist family bHLH transcription factor 1)
- FKBP7 (FKBP prolyl isomerase 7)
- TICAM2 (TIR domain containing adaptor molecule 2)
- SRPX (sushi repeat containing protein X-linked)
- TMEM263 (transmembrane protein 263)
